Disease: Li-Ghorbani-Weisz-Hubshman syndrome
Species: Homo sapiens
Database: GenCC gene-disease validity submissions
Identifier: MONDO:0033547

Genes (1):
- KAT8 (lysine acetyltransferase 8): moderate (autosomal dominant, Ambry Genetics); strong (autosomal dominant, Labcorp Genetics (formerly Invitae)) PMID:28506985 PMID:29777097; limited (autosomal recessive, Labcorp Genetics (formerly Invitae)) PMID:31794431; strong (autosomal dominant, PanelApp Australia) PMID:31794431
